# Stat5a (signal transducer and activator of transcription 5A)

Organism: Mus musculus
Source: DoRothEA
Confidence scale: A (highest, curated) to E (lowest, predicted from motifs or co-expression)

Confidence A, negative mode of regulation (1):
- Ccnd2 (cyclin D2)

Confidence A, positive mode of regulation (20):
Myd88 Irf1 Lonp1 Bcl6 Il6st Csn2 Pim1 Ccnd3 Prf1 Cel Igf1 Osm Bcl2 Ifng Esr2 Ccnd1 Il2ra Bcl2l1 Esr1 Muc1
